Organism: Escherichia coli K-12
Source: Gene Ontology annotations
Aspect: biological process
Evidence codes: EXP inferred from experiment

Genes annotated directly (1):
- proQ (RNA chaperone ProQ): acts upstream of or within, EXP PMID:10049386

Further genes annotated to more specific terms (2):
- kefF
- kefG (glutathione-regulated potassium-efflux system ancillary protein KefG)

GO term: positive regulation of transport
Any process that activates or increases the frequency, rate or extent of the directed movement of substances (such as macromolecules, small molecules, ions) into, out of or within a cell, or between cells, by means of some agent such as a transporter or pore.
Identifier: GO:0051050
Synonyms: up regulation of transport; up-regulation of transport; upregulation of transport
Parent terms: is a positive regulation of biological process; is a regulation of transport
Regulates: positively regulates transport
Child terms with annotated genes: positive regulation of organic acid transport (1); positive regulation of transmembrane transport (3); positive regulation of monoatomic ion transport (2); positive regulation of amine transport (1)
